mmu-miR-133b-3p
Mus musculus, DIANA-TarBase v9

Targets supported by HITS-CLIP (813):
9430015G10Rik, Abca1, Abca5, Abce1, Abtb3, Acsl6, Actn2, Actn3, Actr1b, Actr3, Adam9, Adcy7, Adgra3, Aebp2, Afap1, Afdn, Aff1, Ahctf1, Ahnak, Ahr, Ak1, Ak3, Akap6, Akirin1, Amotl1,
Anapc1, Ankrd17, Ankrd28, Ankrd44, Ankrd50, Anp32b, Anxa2, Anxa6, Anxa8, Ap1ar, Ap1b1, Apc, Appl1, Arf6, Arhgap12, Arhgef2, Arid4a, Arnt, Asap1, Ascc3, Ash1l, Atf6, Atf7ip, Atg4c, Atp6ap2,
Atp6v0d1, Atp6v1a, Atp6v1g1, Atp7a, Atp9b, Atrx, Atxn2, Atxn3, Azin1, B4galnt1, B4galt7, Baz1a, Baz1b, Baz2a, Baz2b, BC034090, Bcl2l2, Bclaf1, Bcor, Bicd2, Bin1, Birc6, Bltp1, Bltp2, Bmal1,
Bmp4, Bmpr1a, Brcc3, Brd1, Brd10, Brd2, Brix1, Brwd1, Btbd7, Bub1, Bysl, C1qtnf3, C2cd2l, C2cd3, Cacna2d1, Cacnb3, Calm1, Capn15, Carm1, Casc3, Casq2, Cavin1, Cblb, Ccar1, Ccdc117,
Ccdc141, Ccdc88a, Ccm2, Ccnj, Cct2, Cct5, Cdc34, Cdc37l1, Cdc40, Cdc42bpa, Cdc42se1, Cdc73, Cdh13, Cdk13, Cdk5r1, Celf1, Cenpf, Cep85l, Cetn3, Cfap36, Cfdp1, Cggbp1, Chd1, Chd2, Chd3,
Chd4, Chd7, Chic1, Chmp2a, Chuk, Cic, Cited2, Clasp1, Clic5, Clpx, Clta, Cmpk1, Cnn2, Cnnm4, Cnot3, Cnp, Cnst, Col1a1, Col1a2, Col3a1, Col5a2, Col6a3, Col8a1, Copb1, Cope,
Cops7a, Coq5, Cpe, Cpne3, Creb3l1, Creb5, Crk, Crlf3, Crnkl1, Cryab, Csde1, Cse1l, Cspg4, Csrnp1, Csrp2, Cstf3, Ctnnd1, Ctns, Ctr9, Cul5, Cxcl12, Cxxc5, Cyld, Cyrib, Dab2ip,
Dagla, Dars1, Dazap2, Dcaf10, Dcaf12, Dcbld1, Dclk1, Dcp1a, Dctn2, Dcun1d4, Ddah2, Ddhd1, Ddx39b, Ddx3x, Ddx3y, Ddx47, Ddx6, Dhcr7, Dhx16, Dhx30, Dhx9, Dio2, Dip2b, Dlat, Dlgap4,
Dlx3, Dnajc17, Dnajc5, Dnttip2, Dolpp1, Dpy19l3, Dse, Dst, Dstyk, Dusp10, Dusp16, Dync1li1, Dync1li2, Dyrk1a, E130308A19Rik, E2f2, Eea1, Efhd2, Efna4, Eftud2, Eif1b, Eif2s2, Eif3a, Eif3e, Eif3l,
Eif4b, Eif4g2, Eif4g3, Eif5b, Elmo2, Eloa, Elovl5, Elp5, Enc1, Eno3, Epb41l2, Epc2, Ephb3, Eprs1, Eps15, Erbin, Eri1, Erlec1, Esco1, Ets2, Exoc2, Ext2, Ezh2, Faf2, Fam114a1,
Fam117b, Fam171a1, Fam193b, Fam222b, Fat1, Fbxo30, Fchsd2, Fech, Fgfr1, Fgfrl1, Filip1, Fkbp9, Fktn, Flii, Flnc, Fndc3a, Fnip1, Fosl2, Foxc1, Foxc2, Foxj3, Foxo3, Foxp1, Frmpd1, Frs2,
Fscn1, G2e3, G3bp2, Gabpb1, Gadd45gip1, Gapvd1, Garre1, Gba2, Gch1, Gdi2, Gigyf2, Gin1, Gnaq, Gnas, Golga4, Gpatch8, Grk6, Gsn, Gss, Gtf2f1, Gtf2h1, Gtf2ird1, Hadh, Helz, Herc1,
Hif1a, Hira, Hmg20b, Hmgxb3, Hnrnpk, Hp1bp3, Hr, Hspa4l, Hspa9, Hspg2, Htatsf1, Huwe1, Hycc2, Ice1, Idh2, Ift81, Igf1r, Ikzf5, Il6st, Inafm2, Ino80e, Inpp4a, Inppl1, Ints13, Ints2,
Ip6k1, Ist1, Itga6, Itgav, Itgb1, Itsn2, Ivns1abp, Jarid2, Jmjd1c, Jph1, Kbtbd11, Kdm3b, Kdm5a, Kdm5b, Kdm6a, Kdm7a, Kif2a, Kif5b, Kin, Klf6, Klhdc8a, Klhl24, Klhl31, Klhl42, Kmt2a,
Kmt2b, Kmt2c, Kmt2e, Large1, Larp4, Lats2, Ldb1, Leo1, Lhfpl6, Lhx9, Lig3, Limk2, Lmo2, Lmo7, Lmod2, Lnx2, Lrba, Lrp1, Lrp12, Lrpap1, Lrpprc, Lrrc8d, Lrrcc1, Luc7l3, Macf1,
Maged1, Magt1, Man2b1, Map1a, Map2k1, Map3k11, Map3k4, Map3k7, Map4, Map4k4, Mapk6, Mapre1, Marf1, Mark2, Matn2, Mbd5, Mcm3ap, Mdn1, Mecom, Med7, Memo1, Mettl14, Mettl5, Mfsd12, Mga,
Mia2, Mib2, Mical1, Micu2, Mmp15, Mob1a, Mob1b, Mob3a, Mon2, Morc3, Mphosph9, Mreg, Mrpl3, Mrps6, Mrs2, Msh6, Mtf2, Mtfr1l, Mtmr4, Musk, Mvp, Myc, Mycl, Mydgf, Myh8,
Myl6, Myo18a, Myo9b, Myom2, Myorg, Mysm1, N4bp1, Naa60, Nampt, Nbeal1, Nbr1, Ncbp1, Ncor2, Ncs1, Nedd4, Nemf, Neo1, Nes, Nfat5, Nfx1, Ngdn, Niban2, Nid1, Nisch, Nme7,
Noc3l, Nop14, Nop56, Notch2, Npepps, Nploc4, Nptx1, Nr1d1, Nras, Nrbp1, Nrde2, Nrf1, Nrp2, Nsd1, Nsd3, Nthl1, Nucb1, Nudcd2, Nufip2, Nup160, Nup205, Nus1, Obsl1, Ogdh, Omd,
Orc5, Osbp, Osbpl11, Osbpl8, Osbpl9, P2rx4, Paics, Paip2, Pald1, Pank1, Pank3, Papola, Parg, Pbrm1, Pcca, Pcdh7, Pcgf3, Pcm1, Pcnt, Pde4dip, Pdia3, Pds5b, Pelp1, Pex13, Pgam2,
Pgm3, Pgrmc1, Phf21a, Phtf2, Pi4k2a, Pigf, Pik3r1, Pip4k2b, Pisd, Pja2, Pkn2, Pkp4, Plec, Plekha3, Plod2, Plpp2, Plxnd1, Polr3b, Pot1a, Ppargc1b, Ppfia4, Ppfibp1, Ppp1r9b, Ppp2ca, Ppp2cb,
Ppp2r1a, Ppp2r3c, Ppp3cb, Prdx6, Prelid1, Prelid3b, Prepl, Prkci, Prmt2ip, Prpf8, Prrc2b, Prrc2c, Prrx1, Prune2, Psap, Psip1, Psmb1, Psmc1, Psmc6, Ptbp1, Ptbp3, Ptdss1, Ptgfrn, Ptgr3, Ptprg,
Ptprk, Pum1, Pum2, Pycr1, Rab11a, Rab14, Rab21, Rabgap1, Rad21, Ralgapb, Ranbp2, Rap2c, Rapgef1, Rapgef2, Rasa3, Rbbp6, Rbbp7, Rbm15, Rbm15b, Rbmx, Rest, Rfx7, Rhbdl3, Ric1, Rimoc1,
Riok1, Rnaseh2a, Rnf103, Rnf145, Rnf20, Rnft1, Rock1, Rpgrip1l, Rpn2, Rps26, Rps6ka3, Rragd, Rreb1, Rrp12, Rrp8, Rsf1, Rspry1, Rsrc2, Rsrp1, Ryr1, Sacm1l, Samd8, Sap130, Sars1, Scaf4,
Scd2, Scfd1, Scn5a, Scoc, Scrib, Scyl3, Sdcbp, Sec23a, Sec23b, Sec61b, Sec62, Sec63, Selenof, Sema3a, Sema7a, Senp1, Septin8, Serbp1, Sesn3, Setd5, Sf1, Sfxn1, Sfxn3, Sgcb, Sgk1,
Sgms2, Simc1, Skic8, Slc12a4, Slc23a2, Slc25a13, Slc25a33, Slc25a4, Slc31a1, Slc38a10, Slc39a13, Slc39a9, Slc44a2, Slc49a3, Slc4a7, Slc6a6, Slc8a1, Slc9d1, Smap1, Smarcd1, Smc1a, Smc3, Smc4, Smc5, Snai2,
Snap23, Snd1, Snrnp200, Snx30, Sobp, Socs5, Sorbs1, Spast, Spty2d1, Sqle, Srpk1, Srsf2, Srsf5, Ss18l1, Stard7, Stat2, Stat3, Stau1, Stk3, Stx17, Sun1, Supt6, Sv2a, Tab2, Taf1,
Taf15, Taf5, Taok1, Tapbp, Tardbp, Tax1bp1, Tbl1x, Tbl1xr1, Tcf4, Tcp1, Tent4b, Tent5a, Tet2, Tgfbr1, Tgm2, Tgs1, Thbs1, Thbs2, Thoc1, Tia1, Tle3, Tln1, Tln2, Tm2d3, Tm4sf1,
Tmem167, Tmem170b, Tmem263, Tmsb4x, Tnni1, Tnpo3, Tnrc18, Tnrc6a, Tnrc6b, Tnrc6c, Tns1, Tns2, Topors, Tpd52l2, Tpm2, Tpm4, Tram2, Trap1, Trim28, Trim33, Trip11, Trir, Trmt1, Trrap, Tssc4,
Tstd2, Ttbk2, Ttc17, Ttll5, Ttn, Tubb5, Txnl1, Uba1, Uba2, Uba6, Ube2e1, Ube2e3, Ube2j1, Ube2k, Ube2q1, Ube2q2, Ube4a, Ubxn7, Uck2, Ufd1, Ugcg, Ulk1, Unc45b, Usf3, Usp10,
Usp14, Usp22, Usp24, Usp28, Usp33, Usp34, Usp40, Usp7, Utp14b, Utp20, Utrn, Vamp2, Vav3, Vcl, Vezf1, Virma, Vps26c, Vps4b, Vps54, Wapl, Wasf2, Washc4, Wdfy2, Wdfy3, Wdr35,
Wdr43, Wipf2, Wls, Xirp1, Xpnpep1, Xpo4, Xpo6, Xrcc5, Yes1, Ylpm1, Ywhab, Zbtb10, Zbtb20, Zbtb35, Zbtb38, Zbtb4, Zbtb7a, Zc3h14, Zc3h7a, Zc3h7b, Zeb1, Zfc3h1, Zfhx3, Zfhx4, Zfp292,
Zfp35, Zfp629, Zfp644, Zfp697, Zfyve16, Zhx1, Zhx2, Zmiz1, Zmpste24, Zmym5, Znhit2, Zyx, Zzz3
